Cell type: Myofibroblast, Lung, Lung Cancer
Species: Homo sapiens
Database: CellMarker 2.0
Cell Ontology: CL:0000186
Papers: Single-Cell RNA Sequencing in Lung Cancer: Revealing Phenotype Shaping of Stromal Cells in the Microenvironment. Frontiers in immunology 2022 (PMID 35126365)
Tissue: Lung
Condition: Lung Cancer

Marker genes (4):
- ACTA2 (actin alpha 2, smooth muscle): review (PMID 35126365)
- LUM (lumican): review (PMID 35126365)
- MYLK (myosin light chain kinase): review (PMID 35126365)
- PDGFRA (platelet derived growth factor receptor alpha): review (PMID 35126365)
